positive regulation of macrophage differentiation (GO:0045651)
Mus musculus, miEAA, GO Annotations indirect mature

microRNAs (122):
mmu-miR-5125, mmu-miR-3471, mmu-miR-3473c, mmu-miR-410-3p, mmu-miR-297a-5p, mmu-miR-1199-5p, mmu-miR-297c-5p, mmu-miR-10b-5p, mmu-miR-3110-5p, mmu-miR-298-5p, mmu-miR-17-5p, mmu-miR-9-5p, mmu-miR-466n-5p, mmu-miR-344d-3p, mmu-miR-30b-5p, mmu-miR-467g, mmu-miR-3098-5p, mmu-miR-10a-5p, mmu-miR-5130, mmu-miR-674-5p, mmu-miR-3085-3p, mmu-miR-223-3p, mmu-miR-291a-3p, mmu-miR-706, mmu-miR-105,
mmu-miR-539-3p, mmu-miR-490-3p, mmu-miR-466a-3p, mmu-miR-384-5p, mmu-miR-134-5p, mmu-miR-1b-5p, mmu-miR-466e-5p, mmu-miR-99b-5p, mmu-miR-466b-3p, mmu-miR-466e-3p, mmu-miR-504-5p, mmu-miR-3473d, mmu-miR-466c-3p, mmu-miR-339-5p, mmu-miR-3075-5p, mmu-miR-291b-5p, mmu-miR-33-5p, mmu-miR-669f-3p, mmu-miR-181a-5p, mmu-miR-5119, mmu-miR-760-3p, mmu-miR-340-5p, mmu-miR-466m-3p, mmu-miR-100-5p, mmu-miR-1896,
mmu-miR-1187, mmu-miR-3108-5p, mmu-miR-362-3p, mmu-miR-669d-5p, mmu-miR-30c-5p, mmu-miR-467f, mmu-miR-329-3p, mmu-miR-294-3p, mmu-miR-99a-5p, mmu-miR-665-3p, mmu-miR-30a-5p, mmu-miR-302b-3p, mmu-miR-883a-5p, mmu-miR-466p-5p, mmu-miR-302d-3p, mmu-miR-466h-3p, mmu-miR-362-5p, mmu-miR-149-5p, mmu-miR-129-2-3p, mmu-miR-876-5p, mmu-miR-324-3p, mmu-miR-412-3p, mmu-miR-1198-5p, mmu-miR-703, mmu-miR-466i-5p,
mmu-miR-466n-3p, mmu-miR-568, mmu-miR-3095-5p, mmu-miR-129-1-3p, mmu-miR-541-5p, mmu-miR-3089-5p, mmu-miR-511-3p, mmu-miR-466d-5p, mmu-miR-466d-3p, mmu-miR-3086-3p, mmu-miR-295-3p, mmu-miR-5135, mmu-miR-5133, mmu-miR-3087-3p, mmu-miR-129-5p, mmu-miR-30e-5p, mmu-miR-466k, mmu-miR-301b-3p, mmu-miR-155-5p, mmu-miR-434-3p, mmu-miR-466l-3p, mmu-miR-381-3p, mmu-miR-1195, mmu-miR-124-3p, mmu-miR-741-3p,
mmu-miR-3082-5p, mmu-miR-3079-5p, mmu-miR-30d-5p, mmu-miR-344e-3p, mmu-miR-297b-3p, mmu-miR-335-5p, mmu-miR-669m-3p, mmu-miR-3470b, mmu-miR-3064-5p, mmu-miR-1983, mmu-miR-709, mmu-miR-5127, mmu-miR-291a-5p, mmu-miR-297b-5p, mmu-miR-466f-3p, mmu-miR-206-3p, mmu-miR-466l-5p, mmu-miR-466o-3p, mmu-miR-150-5p, mmu-miR-466p-3p, mmu-miR-302a-3p, mmu-miR-466a-5p
